# adenine phosphoribosyltransferase deficiency

Organism: Mus musculus
Source: Alliance of Genome Resources disease annotations
Evidence codes: IEA electronic annotation; TAS traceable author statement

A purine-pyrimidine metaobolic disorder characterized by the formation 2,8-dihydroxyadenine stones and renal failure secondary to intratubular crystalline precipitation and has material basis in homozygous or compound heterozygous mutation in the gene encoding adenine phosphoribosyltransferase (APRT) on chromosome 16q24.

Associated genes (1):
- Aprt (adenine phosphoribosyl transferase): implicated, TAS (Aprt<tm1Dwm>) PMID:8864750; TAS (Aprt<tm1Jat>) PMID:8643571 | implicated via orthology, IEA based on APRT (Hsa)

Identifier: DOID:0060350
Synonyms: 2,8-Dihydroxyadenine Urolithiasis; 2,8-Dihydroxyadeninuria; APRTD; APRT Deficiency; APRT-RELATED CONDITION; APRT-RELATED DISORDERS
Parent terms: is a autosomal recessive disease; is a urolithiasis; is a purine-pyrimidine metabolic disorder
